Organism: Macaca mulatta
Source: Gene Ontology annotations
Aspect: biological process
Evidence codes: IBA biological aspect of ancestor; IEA electronic annotation; ISS sequence or structural similarity

Genes annotated directly (1):
- FNIP2 (folliculin interacting protein 2): involved in, IEA; ISS

Genes annotated directly: involved in, IBA; IEA (8):
GPR137B, LAMTOR3, MIOS, OTUD5, RRAGA, RRAGC, WDR24, WDR59

Genes annotated directly: involved in, IEA (32):
CUL3 KLHL22 PIP4P1 SRC RBX1 OGT SCARF2 MAT2A LAMTOR4 CTNS CLEC16A USP4 CSNK1A1 PRMT1 EP300 SESN2 AKT1 RNF167 ATP6V0D1 RPS6KB1 LARS1 TBK1 PIH1D1 GPR155 ATP6V1D
SRMS SYK ATP6V1E1 SAMTOR SEC13 ATP6AP1 SLC38A9

Genes annotated directly: involved in, IEA; IBA (5):
FLCN, LAMTOR2, RHEB, RRAGB, RRAGD

Genes annotated directly: involved in, IBA (10):
- A0A5F8A759
- A0A5F8AJF2
- GPR137 (G protein-coupled receptor 137)
- GPR137C (G protein-coupled receptor 137C)
- LAMTOR5 (late endosomal/lysosomal adaptor, MAPK and MTOR activator 5)
- PIM1 (Pim-1 proto-oncogene, serine/threonine kinase)
- RHEBL1 (RHEB like 1)
- STAMBPL1 (STAM binding protein like 1)
- USP32 (ubiquitin specific peptidase 32)
- WAC (WW domain containing adaptor with coiled-coil)

GO term: positive regulation of TORC1 signaling
Any process that activates or increases the frequency, rate or extent of TORC1 signaling.
Identifier: GO:1904263
Synonyms: positive regulation of TORC1 signal transduction; up regulation of TORC1 signal transduction; up regulation of TORC1 signaling; up-regulation of TORC1 signal transduction; up-regulation of TORC1 signaling; upregulation of TORC1 signal transduction
Parent terms: is a positive regulation of TOR signaling; is a regulation of TORC1 signaling
Regulates: positively regulates TORC1 signaling
